Organism: Escherichia coli K-12
Source: Gene Ontology annotations
Aspect: molecular function
Evidence codes: IBA biological aspect of ancestor; IDA direct assay; IEA electronic annotation

Genes annotated directly (5):
- ccmG: enables, IDA PMID:16004871; IEA
- grxA (reduced glutaredoxin 1): enables, IDA PMID:22607201
- lpd (lipoamide dehydrogenase): enables, IDA PMID:4863745
- yfcG: enables, IDA PMID:19537707; IBA
- yghU: enables, IDA PMID:21222452

Genes annotated directly: enables, IEA (4):
- dsbA
- dsbC
- dsbD (thiol-disulfide exchange protein DsbD)
- grxD (glutaredoxin 4)

Further genes annotated to more specific terms (10):
- ahpF (alkyl hydroperoxide reductase, AhpF component)
- ccmH (holocytochrome c synthase CcmH component)
- dnaJ (chaperone protein DnaJ)
- dsbB
- gor (glutathione reductase (NADPH))
- grxB (reduced glutaredoxin 2)
- grxC (reduced glutaredoxin 3)
- trxA (thioredoxin 1)
- trxB (thioredoxin reductase)
- trxC (thioredoxin 2)

GO term: disulfide oxidoreductase activity
Catalysis of the reaction: substrate with reduced sulfide groups = substrate with oxidized disulfide bonds.
Identifier: GO:0015036
Synonyms: disulphide oxidoreductase activity
Parent terms: is a oxidoreductase activity, acting on a sulfur group of donors
Child terms with annotated genes: protein-disulfide reductase activity (12); glutathione disulfide oxidoreductase activity (4)
